Disease: neurocirculatory asthenia
Species: Homo sapiens
Database: Rat Genome Database disease ontology annotations
Description: A somatoform disorder that involves heart disease symptoms without any identifiable physiological abnormalities.
Identifier: DOID:11569
Synonyms: cardiac neuroses; cardiac neurosis; cardiovascular malfunction arising from mental factors; cardiovascular neurosis; Da Costa's syndrome; Effort Syndrome
Parent terms: is a anxiety disorder; is a somatoform disorder
Child terms with annotated genes: Orthostatic Intolerance (15)
Evidence codes: IAGP association of genotype and phenotype

Genes annotated directly (1):
- SLC6A2 (solute carrier family 6 member 2): IAGP from ClinVar; IAGP PMID:10684912; IAGP from ClinVar PMID:25741868

Further genes annotated to more specific terms (14):
DBH, GNAS, COL4A1, NPPB, MT-ND2, ABCB1, CASQ2, CYB561, RYR1, HSPA5, VCP, OPRM1, OPRD1, GNB3
